Organism: Rattus norvegicus
Source: Gene Ontology annotations
Aspect: biological process
Evidence codes: IBA biological aspect of ancestor; IEA electronic annotation; ISO sequence orthology; ISS sequence or structural similarity

Genes annotated directly (6):
- Card11 (caspase recruitment domain family, member 11): involved in, IEA; ISO
- Larp1 (La ribonucleoprotein 1, translational regulator): involved in, IEA; ISO
- Mlst8 (MTOR associated protein MLST8): involved in, ISO
- Mtor (mechanistic target of rapamycin kinase): acts upstream of or within, ISO | involved in, ISS; IBA; ISO
- Rps6kb1 (ribosomal protein S6 kinase B1): acts upstream of or within, ISO | involved in, IBA
- Rptor (regulatory associated protein of MTOR, complex 1): acts upstream of or within, ISO | involved in, IBA; IEA; ISO

Genes annotated directly: involved in, IBA (5):
Rps6ka1, Rps6ka2, Rps6ka3, Rps6ka4, Rps6kb2

Genes annotated directly: acts upstream of or within, ISO (4):
- Gpr180 (G protein-coupled receptor 180)
- Gusb (glucuronidase, beta)
- Mfsd8 (major facilitator superfamily domain containing 8)
- Ppdpf (pancreatic progenitor cell differentiation and proliferation factor)

GO term: TORC1 signaling
A series of intracellular molecular signals mediated by TORC1; TOR (target of rapamycin) in complex with at least Raptor (regulatory-associated protein of TOR), or orthologs of, and other signaling components.
Identifier: GO:0038202
Synonyms: TORC1 signal transduction
Parent terms: is a TOR signaling
